# postsynaptic Golgi apparatus (GO:0150051)

Organism: Mus musculus
Source: miEAA, GO Annotations indirect mature

microRNAs (4):
mmu-miR-136-5p, mmu-miR-223-3p, mmu-miR-24-3p, mmu-miR-34b-5p
